# Epithelial cell, Airway

Organism: Homo sapiens
Source: CellMarker 2.0
Tissue: Airway
Condition: normal

Marker genes (4):
- KRT78 (keratin 78): experiment (PMID 33765436)
- MUC5B (mucin 5B, oligomeric mucus/gel-forming): experiment (PMID 33765436)
- SCGB1A1 (secretoglobin family 1A member 1): experiment (PMID 33765436)
- EPCAM (epithelial cell adhesion molecule): experiment (PMID 33765436)

Cell Ontology: CL:0000066
Papers: Longitudinal profiling of respiratory and systemic immune responses reveals myeloid cell-driven lung inflammation in severe COVID-19. Immunity 2021 (PMID 33765436)
